pronuclear migration failure early emb WBPhenotype:0001153
Caenorhabditis elegans, WormEnrichr library Phenotypes WormBase 2018

Set type: genes associated with a phenotype

Genes (11):
zyg-9, atad-3, lis-1, rfc-3, dhc-1, cyk-4, sep-1, ptr-2, dli-1, spd-5, tac-1
